Hepatitis C virus genotype 5 p7 protein
Homo sapiens, Enrichr library Virus-Host PPI P-HIPSTer 2020

Set type: human proteins that interact, or are predicted to interact, with a virus or viral protein
Resource: http://phipster.org/

Genes (21):
STAT1, STX1B, RAD23B, DST, CD8A, SRC, TLN1, MEIS3P1, STAT3, SH3GL2, APP, MEIS1, APOA1, PTK2, KALRN, DYNC1H1, HSPA4, RPRD1B, MEIS3, GRB2, ESR1
